GO term: adenosylmethionine decarboxylase activity
Species: Xenopus tropicalis
Database: Gene Ontology annotations
Description: Catalysis of the reaction: S-adenosyl-L-methionine + H+ = S-adenosylmethioninamine + CO2.
Identifier: GO:0004014
Synonyms: adenosyl methionine decarboxylase activity
Parent terms: is a carboxy-lyase activity
Aspect: molecular function
Evidence codes: IBA biological aspect of ancestor; IEA electronic annotation

Genes annotated directly (1):
- amd1 (adenosylmethionine decarboxylase 1): enables, IEA; IBA
